# XMD11-85h

Organism: Homo sapiens
Source: Enrichr library HMS LINCS KinomeScan
Set type: protein targets of a drug or compound
Resource: http://lincs.hms.harvard.edu/kinomescan/

Genes (10):
- BRSK2 (BR serine/threonine kinase 2)
- FLT4 (fms related receptor tyrosine kinase 4)
- KPCD
- MARK4 (microtubule affinity regulating kinase 4)
- MERTK (MER proto-oncogene, tyrosine kinase)
- PIP5K1A (phosphatidylinositol-4-phosphate 5-kinase type 1 alpha)
- PLK1 (polo like kinase 1)
- RET (ret proto-oncogene)
- SRPK1 (SRSF protein kinase 1)
- STK33 (serine/threonine kinase 33)
